# monoatomic cation efflux transmembrane transporter activity

Organism: Escherichia coli K-12
Source: Gene Ontology annotations
Aspect: molecular function
Evidence codes: IBA biological aspect of ancestor; IDA direct assay

Enables the transfer of a cation or cations from the inside of the cell to the outside of the cell across a membrane.

Genes annotated directly (1):
- tehA (tellurite resistance protein): enables, IDA PMID:9021204; IBA

Further genes annotated to more specific terms (1):
zntB

Identifier: GO:0046583
Synonyms: cation efflux permease activity
Parent terms: is a monoatomic cation transmembrane transporter activity; is a efflux transmembrane transporter activity
Child terms with annotated genes: zinc efflux transmembrane transporter activity (1)
